Organism: Rattus norvegicus
Source: Rat Genome Database Pathway Ontology annotations
Evidence codes: ISO sequence orthology

Genes annotated directly: ISO from SMPDB (20):
Cps1 Eprs1 Nos1 Ckb Dao Oat Pycr2 Slc25a15 Aldh4a1 Gatm Rars2 Arg1 Gamt Glud1 Otc Ass1 Asl Got1 Prodh1 P4ha3

Pathway: hyperprolinemia type I pathway
A condition resulting from alterations in the proline amino acid metabolic pathway and involving the enzyme proline oxidase.
Identifier: PW:0001931
Synonyms: hyperprolinemia disease pathway; hyperprolinemia pathway
Parent terms: is a inborn error of amino acid metabolism pathway
